Organism: Saccharomyces cerevisiae S288C
Source: Gene Ontology annotations
Aspect: molecular function
Evidence codes: IBA biological aspect of ancestor; IDA direct assay; IEA electronic annotation; IMP mutant phenotype; RCA reviewed computational analysis; TAS traceable author statement

Genes annotated directly (7):
- MNN5: enables, IMP PMID:9756928; IBA; IEA
- GPI10 (putative glycosylphosphatidylinositol-alpha 1,2 mannosyltransferase): enables, IMP PMID:9576863; IMP PMID:9639537; IBA
- KTR1: enables, IDA PMID:9020857; IMP PMID:9182588; IBA
- MNN2: enables, IMP PMID:9756928; IBA; IEA
- ALG11: enables, IMP PMID:11278778; TAS; RCA (part of dolichol-linked oligosaccharide biosynthetic process; occurs in cytosol; has input alpha-D-Man-(1->3)-[alpha-D-Man-(1->6)]-beta-D-Man-(1->4)-beta-D-GlcNAc-(1->4)-2-alpha-D-GlcNAc(PP-Dol); has input GDP-alpha-D-mannose(2-); has output chemical entity); RCA (part of dolichol-linked oligosaccharide biosynthetic process; occurs in cytosol; has input GDP-alpha-D-mannose(2-); has output (alpha-D-mannosyl)4-beta-D-mannosyldiacetylchitobiosyldiphosphodolichol; has output GDP(3-))
- KRE2: enables, IDA PMID:1550992; IBA
- SMP3 (glycosylphosphatidylinositol-alpha 1,2 mannosyltransferase): enables, IMP PMID:11356840; IBA

Genes annotated directly: enables, IBA (8):
KTR6 KTR5 KTR7 KTR4 YUR1 ALG9 KTR2 KTR3

GO term: alpha-1,2-mannosyltransferase activity
Catalysis of the transfer of a mannose residue to an oligosaccharide, forming an alpha-(1->2) linkage.
Identifier: GO:0000026
Parent terms: is a mannosyltransferase activity
Child terms with annotated genes: GDP-Man:Man(3)GlcNAc(2)-PP-Dol alpha-1,2-mannosyltransferase activity (1); dol-P-Man:Man(8)GlcNAc(2)-PP-Dol alpha-1,2-mannosyltransferase activity (1); dol-P-Man:Man(6)GlcNAc(2)-PP-Dol alpha-1,2-mannosyltransferase activity (1)
